positive regulation of corticotropin-releasing hormone secretion
Macaca mulatta, Gene Ontology annotations

Any process that activates or increases the frequency, rate or extent of the regulated release of corticotropin-releasing hormone from a cell.

Identifier: GO:0051466
Synonyms: positive regulation of corticotropin-releasing factor secretion; positive regulation of CRF secretion; positive regulation of CRH secretion; up regulation of corticotropin-releasing hormone secretion; up-regulation of corticotropin-releasing hormone secretion; upregulation of corticotropin-releasing hormone secretion
Parent terms: is a regulation of corticotropin-releasing hormone secretion; is a positive regulation of peptide hormone secretion
Regulates: positively regulates corticotropin-releasing hormone secretion
Aspect: biological process
Evidence codes: IEA electronic annotation

Genes annotated directly (1):
- TNFSF11 (TNF superfamily member 11): involved in, IEA
